Gene list: Blood In Lymph Vessels MP:0013971
Species: Mus musculus
Database: Enrichr library MGI Mammalian Phenotype Level 4 2024
Set type: genes associated with a phenotype
Resource: http://www.informatics.jax.org/

Genes (38):
- Actn4 (actinin alpha 4)
- Adcy9 (adenylate cyclase 9)
- Atg16l1 (autophagy related 16 like 1)
- Brd2 (bromodomain containing 2)
- Capza2 (capping actin protein of muscle Z-line subunit alpha 2)
- Cbx6 (chromobox 6)
- Celf4 (CUGBP, Elav-like family member 4)
- Chst11 (carbohydrate sulfotransferase 11)
- Col4a2 (collagen, type IV, alpha 2)
- Coro1c (coronin, actin binding protein 1C)
- Cpt2 (carnitine palmitoyltransferase 2)
- Crim1 (cysteine rich transmembrane BMP regulator 1)
- Dmxl2 (Dmx-like 2)
- Ehbp1l1 (EH domain binding protein 1-like 1)
- Flvcr2 (feline leukemia virus subgroup C cellular receptor 2)
- Fut8 (fucosyltransferase 8)
- H13 (histocompatibility 13)
- Hmgxb3 (HMG box domain containing 3)
- Kifbp (kinesin family binding protein)
- MORC2
- Mybphl (myosin binding protein H-like)
- Myo9a (myosin IXa)
- Npat (nuclear protein in the AT region)
- Ogdh (oxoglutarate (alpha-ketoglutarate) dehydrogenase (lipoamide))
- Pdzk1 (PDZ domain containing 1)
- Pierce1 (piercer of microtubule wall 1)
- Prmt7 (protein arginine N-methyltransferase 7)
- Psph (phosphoserine phosphatase)
- Pth1r (parathyroid hormone 1 receptor)
- Rala (Ras like proto-oncogene A)
- Setd5 (SET domain containing 5)
- Sh3pxd2a (SH3 and PX domains 2A)
- Slc5a7 (solute carrier family 5 (choline transporter), member 7)
- Tent5c (terminal nucleotidyltransferase 5C)
- Traf6 (TNF receptor-associated factor 6)
- Trappc9 (trafficking protein particle complex 9)
- Trim45 (tripartite motif-containing 45)
- Zmynd11 (zinc finger, MYND domain containing 11)
